cell-cell junction assembly (GO:0007043)
Caenorhabditis elegans, WormEnrichr library GO Biological Process AutoRIF Predicted zscore

Set type: genes predicted for the term from their co-expression with genes already linked to it

Genes (200):
aat-3, acy-1, aex-3, agr-1, ajm-1, alg-1, apa-2, atgp-1, attf-4, B0198.3, bam-2, bug-1, C02B10.3, C11E4.6, C14A11.2, C29H12.6, C35E7.4, cam-1, cbp-1, ccb-1, cdh-1, cdh-3, cdh-9, cest-19, cfi-1,
chd-7, che-12, che-3, chts-1, cla-1, clc-8, cls-3, cpna-5, crb-1, cst-2, ctbp-1, cutl-26, daf-19, daf-3, ddr-1, ddr-2, dep-1, dex-1, dgk-1, dip-2, dlg-1, dys-1, egl-10, egl-19, egl-2,
egl-30, ephx-1, exc-7, F10E7.9, F10G8.8, F11D5.1, F25F8.1, F26F12.3, F28E10.1, F32B5.7, F33G12.6, F42C5.9, F46H5.4, F47G4.4, F54C8.6, F54E4.3, fln-2, fmi-1, fmil-1, frm-3, frm-5.1, gap-2, gbb-1, gei-8, gogo-1,
gpb-1, grdn-1, H11E01.3, hda-4, hlb-1, hst-3.2, igcm-1, inx-1, jac-1, jip-1, jmjd-3.1, jnk-1, jph-1, K05F1.6, K09F5.6, klc-2, kpc-1, lad-2, ldb-1, let-526, lev-10, lin-14, lin-17, lin-59, lrch-1,
lrk-1, mab-20, madd-2, magi-1, mapk-15, max-1, mig-10, mig-15, mig-38, mig-39, miz-1, mpz-1, myrf-2, nab-1, ncam-1, ncx-3, nhr-1, nlr-1, nrx-1, pitp-1, plc-1, plx-2, ptp-1, ptp-3, qui-1,
rbc-1, rga-9, rgs-6, rhgf-1, rig-1, rig-3, rpm-1, rrc-1, rsf-1, sad-1, sax-3, scd-1, set-19, shn-1, slo-1, sma-9, spc-1, spv-1, sup-37, syd-1, syd-2, syg-1, syg-2, T28D6.4, tag-278,
ten-1, tln-1, toca-1, tol-1, tpa-1, ttx-1, ttyh-1, tub-2, twk-2, uig-1, unc-1, unc-10, unc-103, unc-104, unc-13, unc-14, unc-16, unc-18, unc-2, unc-33, unc-36, unc-41, unc-44, unc-51, unc-53,
unc-6, unc-70, unc-73, unc-79, unc-80, unc-83, unc-9, vab-15, vab-3, W03G11.4, wdfy-3, Y39G10AR.11, Y43F8C.3, Y54G2A.26, Y64G10A.7, Y67D8C.9, Y73F8A.5, Y75B8A.6, Y97E10AR.1, zag-1, zfh-2, zfp-1, ZK265.7, ZK287.1, zoo-1
